microRNA set: positive regulation of fibroblast growth factor receptor signaling pathway (GO:0045743)
Species: Homo sapiens
Database: miEAA, GO Annotations indirect mature

microRNAs (227):
hsa-let-7b-5p, hsa-miR-1-3p, hsa-miR-106a-3p, hsa-miR-106a-5p, hsa-miR-106b-5p, hsa-miR-1183, hsa-miR-1200, hsa-miR-1205, hsa-miR-122-5p, hsa-miR-1227-3p, hsa-miR-1238-3p, hsa-miR-125b-5p, hsa-miR-1277-5p, hsa-miR-129-1-3p, hsa-miR-129-2-3p, hsa-miR-1299, hsa-miR-1304-3p, hsa-miR-130a-3p, hsa-miR-130b-3p, hsa-miR-134-5p, hsa-miR-1343-3p, hsa-miR-148a-3p, hsa-miR-150-5p, hsa-miR-15a-5p, hsa-miR-17-5p,
hsa-miR-186-3p, hsa-miR-1909-3p, hsa-miR-190a-3p, hsa-miR-192-5p, hsa-miR-197-3p, hsa-miR-1976, hsa-miR-19a-3p, hsa-miR-19a-5p, hsa-miR-19b-1-5p, hsa-miR-19b-2-5p, hsa-miR-19b-3p, hsa-miR-205-3p, hsa-miR-20a-5p, hsa-miR-20b-5p, hsa-miR-2114-5p, hsa-miR-214-3p, hsa-miR-218-5p, hsa-miR-224-5p, hsa-miR-23a-5p, hsa-miR-23b-5p, hsa-miR-2467-3p, hsa-miR-2682-3p, hsa-miR-26a-1-3p, hsa-miR-26a-2-3p, hsa-miR-26b-5p,
hsa-miR-29b-2-5p, hsa-miR-300, hsa-miR-301a-3p, hsa-miR-301b-3p, hsa-miR-302a-3p, hsa-miR-302b-3p, hsa-miR-302c-3p, hsa-miR-302d-3p, hsa-miR-302e, hsa-miR-3074-3p, hsa-miR-30a-3p, hsa-miR-30d-3p, hsa-miR-30e-3p, hsa-miR-3116, hsa-miR-3118, hsa-miR-3120-5p, hsa-miR-3121-5p, hsa-miR-3123, hsa-miR-3127-5p, hsa-miR-3148, hsa-miR-3149, hsa-miR-3156-5p, hsa-miR-3176, hsa-miR-32-5p, hsa-miR-329-3p,
hsa-miR-335-5p, hsa-miR-3617-3p, hsa-miR-3619-5p, hsa-miR-362-3p, hsa-miR-3622b-5p, hsa-miR-3646, hsa-miR-3654, hsa-miR-3662, hsa-miR-3664-5p, hsa-miR-3666, hsa-miR-3678-3p, hsa-miR-3688-3p, hsa-miR-3690, hsa-miR-372-3p, hsa-miR-373-3p, hsa-miR-378a-3p, hsa-miR-378b, hsa-miR-378c, hsa-miR-378d, hsa-miR-378e, hsa-miR-378f, hsa-miR-378h, hsa-miR-378i, hsa-miR-381-3p, hsa-miR-3918,
hsa-miR-3919, hsa-miR-3922-3p, hsa-miR-3940-5p, hsa-miR-3941, hsa-miR-411-5p, hsa-miR-422a, hsa-miR-4254, hsa-miR-4261, hsa-miR-4279, hsa-miR-4282, hsa-miR-4291, hsa-miR-4295, hsa-miR-432-5p, hsa-miR-4324, hsa-miR-4326, hsa-miR-4328, hsa-miR-4418, hsa-miR-4423-5p, hsa-miR-4438, hsa-miR-4466, hsa-miR-4473, hsa-miR-4507, hsa-miR-454-3p, hsa-miR-455-3p, hsa-miR-455-5p,
hsa-miR-4639-3p, hsa-miR-4645-3p, hsa-miR-4663, hsa-miR-4671-3p, hsa-miR-4715-3p, hsa-miR-4722-3p, hsa-miR-4729, hsa-miR-4735-5p, hsa-miR-4757-5p, hsa-miR-4768-3p, hsa-miR-4775, hsa-miR-483-3p, hsa-miR-484, hsa-miR-494-3p, hsa-miR-496, hsa-miR-498-5p, hsa-miR-5002-3p, hsa-miR-5004-3p, hsa-miR-5011-5p, hsa-miR-5089-5p, hsa-miR-509-3-5p, hsa-miR-509-5p, hsa-miR-513a-5p, hsa-miR-5186, hsa-miR-5192,
hsa-miR-5197-5p, hsa-miR-519d-3p, hsa-miR-520a-3p, hsa-miR-520b-3p, hsa-miR-520c-3p, hsa-miR-520d-3p, hsa-miR-520e-3p, hsa-miR-520g-3p, hsa-miR-520h, hsa-miR-526b-3p, hsa-miR-544a, hsa-miR-544b, hsa-miR-548c-3p, hsa-miR-548e-5p, hsa-miR-548q, hsa-miR-5571-5p, hsa-miR-5588-3p, hsa-miR-562, hsa-miR-5690, hsa-miR-5697, hsa-miR-590-3p, hsa-miR-603, hsa-miR-6083, hsa-miR-6124, hsa-miR-6128,
hsa-miR-6132, hsa-miR-619-5p, hsa-miR-627-3p, hsa-miR-646, hsa-miR-6501-5p, hsa-miR-6504-3p, hsa-miR-6505-5p, hsa-miR-6506-5p, hsa-miR-661, hsa-miR-665, hsa-miR-670-3p, hsa-miR-6722-3p, hsa-miR-6727-3p, hsa-miR-6742-3p, hsa-miR-6744-3p, hsa-miR-6747-3p, hsa-miR-675-5p, hsa-miR-6780a-3p, hsa-miR-6781-3p, hsa-miR-6783-3p, hsa-miR-6794-3p, hsa-miR-6807-5p, hsa-miR-6814-5p, hsa-miR-6819-3p, hsa-miR-6836-5p,
hsa-miR-6839-3p, hsa-miR-6852-5p, hsa-miR-6872-3p, hsa-miR-6877-3p, hsa-miR-6878-3p, hsa-miR-6881-3p, hsa-miR-6882-5p, hsa-miR-6885-3p, hsa-miR-6888-3p, hsa-miR-7111-3p, hsa-miR-7151-3p, hsa-miR-7160-5p, hsa-miR-744-3p, hsa-miR-761, hsa-miR-7977, hsa-miR-8055, hsa-miR-8077, hsa-miR-8080, hsa-miR-8485, hsa-miR-875-3p, hsa-miR-877-3p, hsa-miR-922, hsa-miR-92a-3p, hsa-miR-92b-3p, hsa-miR-93-5p,
hsa-miR-938, hsa-miR-939-3p
